Compound: PD084635
Species: Homo sapiens
Database: Probes & Drugs

Targets (5):
- CTSD (cathepsin D): biochemical pActivity 6.7
- CTSE (cathepsin E): biochemical pActivity 7.3
- ERVW-4 (endogenous retrovirus group W member 4): biochemical pActivity 8.3
- PGA: biochemical pActivity 6.54
- REN1: biochemical pActivity 8.7
